# Chronic Kidney Diseases

Organism: Homo sapiens
Source: Enrichr library DisGeNET
Set type: genes associated with a disease
Resource: https://www.disgenet.org

Genes (379):
ABCB1, ABCG2, ACAT2, ACE, ADAMTS13, ADD1, ADI1, ADM2, ADORA2B, AFF3, AFG2B, AGER, AGT, AGTR1, AGXT, AHSG, AKT2, ALB, ALMS1, ALPK1, ANGPT2, ANXA5, AOC3, APOA4, APOB,
APOE, APOL1, AQP5, ARHGDIA, ATF3, ATM, ATN1, ATP6AP2, ATXN2, AVPR2, BCAS3, BCL2, BGLAP, BMP1, BMP2, BMP7, BTK, C1QL1, C3, CABIN1, CALM2, CASP1, CASP3, CASR, CAT,
CCL14, CCL2, CCL4, CCL5, CCN2, CD14, CD248, CD28, CD36, CD40, CD59, CDC73, CDK12, CDKN1B, CDKN2A, CERS2, CETP, CFAP418-AS1, CFH, CFHR5, CHDH, CITED2, CLCN5, CLDN16, CLDN19,
CNR1, COL4A3, COL4A4, COL4A5, COQ8B, CPS1, CRH, CRP, CST3, CTSS, CUBN, CUX1, CX3CR1, CXCL12, CXCL8, CXCR4, CYP11B2, CYP24A1, CYP2B6, CYP2C8, CYP2D6, CYP3A5, DAB2, DACH1, DDAH1,
DDAH2, DDIT3, DDOST, DECR1, DIANPH, DKK3, DNAH8, DNAJC16, DOK6, DPP4, DRD2, EDN1, EEF1A2, EGFR, EGR1, ELMO1, ELN, EPO, ERVK-20, ERVW-1, ESR1, EXTL2, F7, FABP1, FAM78B,
FBXL20, FCGR3A, FCGR3B, FGF23, FGFR1, FGFR4, FLT1, FTO, GALNT3, GATA3, GCKR, GDE1, GH1, GHR, GJA1, GLB1, GLI2, GLIS2, GLP1R, GPX1, GRIP1, GRK4, GSTK1, GSTM1, GSTP1,
GSTT1, GUCA2B, GZMB, HAMP, HAVCR1, HBHR, HGF, HIF1A, HLA-DRB1, HLA-G, HMGB1, HMOX1, HNF1B, HP, HPGDS, HSD17B6, HSPA14, HSPA1A, HSPA1B, HSPA4, HSPD1, ICAM1, IDI2, IFNG, IFT122,
IFT172, IGAN1, IGF1, IL10, IL18, IL19, IL1A, IL1B, IL1RN, IL4, IL6, ILK, INO80, INSR, IRS2, ITGA2, ITGAM, KCNJ1, KCNMB1, KDR, KEAP1, KL, KLK1, KLK4, KTWS,
LCN2, LECT2, LEP, LHCGR, LINC00963, LMNA, LPA, LTA, LYST, MBL2, MBTPS1, MEFV, MEN1, MGP, MIR133A2, MIR145, MIR146A, MIR150, MIR155, MIR17, MIR210, MIR214, MIR29C, MITF, MMP1,
MMP2, MMP3, MMP9, MMRN1, MPO, MPV17, MRGPRF, MSTN, MSX2, MT2A, MTHFR, MTOR, MYH14, MYH2, MYH9, MYO1E, MYOCD, NAMPT, NAT8, NFE2L2, NFKB1, NGF, NKX6-2, NLRP3, NOS1,
NOS3, NPHS1, NPHS2, NR3C2, NT5C1A, NT5E, NTN1, OCLN, OCRL, OR10A4, P2RX7, P2RY12, PDE4D, PDZRN3, PECAM1, PGR-AS1, PIN1, PIP5K1B, PKD1, PKD2, PKHD1, PLG, POMC, PON1, POSTN,
POU1F1, PPARG, PRKAG2, PTGES, PTGS1, PTGS2, PTH, PTHLH, PTX3, RAC1, RAPGEF5, RARRES2, RASAL1, RBFOX2, RBM39, RELA, REN, RETN, RMDN1, RMDN2, RMDN3, RTN1, S100A4, S100A9, SAA1,
SARNP, SARS2, SEC61A1, SERPINE1, SETD2, SGK1, SH2B1, SH2D1A, SHROOM3, SIRT1, SIRT1-AS, SLC13A3, SLC17A5, SLC20A1, SLC20A2, SLC22A1, SLC22A2, SLC2A6, SLC2A9, SLC33A1, SLC34A1, SLC3A1, SLC47A1, SLC4A1, SLC5A2,
SLC5A4, SLC6A13, SLC7A9, SLCO4C1, SLCO6A1, SMAD3, SMAD7, SOCS1, SOCS3, SOD1, SOD2, SOX18, SPHK1, SSRP1, ST8SIA4, SYBU, TAM, TCF7L2, TFDP2, TFF3, TGFA, TGFB1, TIMP1, TMEM60, TMSB4X,
TNC, TNF, TNFRSF11B, TP53, TRPC3, TRPC5, TRPC6, TXNRD1, UBE2Q2, UCP1, UCP2, UCP3, UMOD, UMODL1, UTS2, VCAM1, VCAN, VDR, VEGFA, VHL, VKORC1, VPS51, VWF, WDR37, WDR72,
WFDC2, WRN, WT1, XDH
